Gene set: PMC7906610-elife-57345-supp1.xlsx-Dynamic eGenes-ENSG00000010810 FYN
Species: Homo sapiens
Database: Enrichr library Rummagene kinases
Study: PMC7906610
Set type: gene sets mined from supplementary tables of open-access papers
Resource: https://rummagene.com/

Genes (322):
ACADVL, ACAT2, ACOX1, ACSF2, ADAMTS10, ADHFE1, ADRM1, AFF3, AGO2, AGPS, AKT2, ANK3, ANKMY2, ANKRD27, ANO8, ANTXR1, ANXA11, AP1B1, APOL1, APOL2, APRT, ARAP3, ARRDC1, ARRDC4, ASAH1,
ATP6V0E1, ATP7B, BBOF1, BCLAF1, BFSP1, BLK, BLVRA, BMP1, BPNT2, BRI3BP, C1QTNF6, C2CD2L, CACNA1G, CACNG8, CACTIN, CAPRIN1, CARD10, CBL, CCDC50, CCDC6, CCDC81, CCDC93, CCP110, CD81, CDC5L,
CDK13, CDK5RAP2, CDKN2A, CDKN2B, CELF1, CENPS, CENPS-CORT, CHID1, CHMP7, CHRAC1, CHSY1, CITED2, CLSTN1, COL4A4, COQ3, CPOX, CRELD2, CSMD2, CTC1, CTDP1, CTTNBP2NL, CUL2, CYP26B1, DAAM2, DAGLB,
DENND5B, DGKZ, DGUOK, DPAGT1, DPYSL4, DRAXIN, DTX2, DTYMK, DUOX2, DZIP3, EDARADD, EIF2B2, EML2, ENTPD6, ETV1, FAM114A1, FAM161B, FBXW8, FGD4, FGFR3, FMN1, FOXK1, FPGS, FREM2, FRMD5,
GNAQ, GOLPH3, GRHL1, GTF2A1, GTPBP3, H4C1, H4C11, H4C12, H4C13, H4C14, H4C15, H4C16, H4C2, H4C3, H4C4, H4C5, H4C6, H4C8, H4C9, HELLS, HMGN2, HNRNPH1, HNRNPK, HSD3B7, ICA1,
IDUA, IFNAR1, IL11, INO80C, INPP5K, INTS10, ISCU, ITPA, KAT14, KCNA1, KIAA0040, KIF26B, KLHDC1, KLHDC8A, KRABD3, L3MBTL2, LDAH, LMNB2, LOX, LRIG2, LRRC27, LRRC42, LSM7, MAGI1, MALSU1,
MAPK14, MAPKAP1, MED17, MFSD12, MGAT4B, MICAL2, MITF, MLXIP, MMS22L, MOB3A, MRTFA, MTG2, MYADM, MYO5B, MZF1, NAAA, NAALAD2, NABP2, NCAPD2, NCS1, NDFIP2, NDRG1, NDUFA10, NEDD1, NEFM,
NFIC, NGFR, NINJ2, NIPSNAP1, NLE1, NOD1, NOL10, NUP160, NUP205, OGFOD3, OGFRL1, OPA1, OR2W3, ORMDL1, PAFAH2, PCDHB14, PCF11, PCNX2, PCYOX1L, PDE4A, PDGFB, PDXK, PHF19, PHGDH, PITPNA,
PLIN4, PLXNA4, PODN, POLR2E, POMT1, POP5, PPARA, PPARGC1B, PPAT, PPM1A, PPP1R12C, PPP4R1, PRMT2, PRP4K, PSD3, PSTK, PTAR1, PUS3, PXDC1, QPCTL, RANGAP1, RAPGEF3, RAVER1, RBM5, RFC2,
RFX1, RIGI, RMND1, RNF166, RPS6KA2, RSPH3, SAFB2, SCAMP2, SCARB2, SEC31B, SERTAD1, SFI1, SHD, SHLD1, SLC30A6, SLC38A12, SLC39A13, SLC5A12, SLC6A12, SLC7A5, SMYD1, SNX13, SORCS2, SPACDR, SPART,
SPATC1L, SPOCD1, SPTSSA, SPTY2D1, SSC5D, STARD3NL, STK10, STK25, STK38, STX2, STXBP6, SUPT5H, SUPV3L1, SV2C, SVEP1, SYNM, SYT2, TASOR, TATDN2, TBC1D32, TBC1D4, TGOLN2, THBS2, THY1, TMX4,
TNFAIP8, TNFSF12, TNFSF12-TNFSF13, TNKS, TNPO3, TPCN2, TRAM2, TRIM24, TRIM67, TRMT61A, TRMU, TSLIG3B, TSPAN11, TTC13, TTN, U2AF1, UEVLD, ULK3, UTP3, VIPR2, VPS28, VSTM4, WASF2, WDR91, WEE1,
WIPF1, WLS, WTIP, XPNPEP3, XRN1, YIPF1, ZBED3, ZBTB47, ZC3HC1, ZDBF2, ZFAND5, ZFP41, ZNF266, ZNF292, ZNF354C, ZNF398, ZNF445, ZNF473, ZNF551, ZNF561, ZNF562, ZNF618
